Organism: Mus musculus
Source: Mouse Genome Informatics, Mammalian Phenotype annotations of single-gene genotypes

Genes whose perturbation gives this phenotype (4):
- Gata3 (GATA binding protein 3): Gata3<tm1Gsv>/Gata3<tm1Gsv> PMID:18955134
- Sfn (stratifin): Sfn<Er>/Sfn<Er> PMID:6643653
- Crkl (Crk like proto-oncogene, adaptor protein): Crkl<snoopy>/Crkl<snoopy> PMID:25565927
- Shh (sonic hedgehog signaling molecule): Shh<tm1Amc>/Shh<tm1Amc> PMID:15305287

Further genes annotated to more specific terms (34):
- Pdzk1 (PDZ domain containing 1)
- Mybphl (myosin binding protein H-like)
- Sim2 (single-minded family bHLH transcription factor 2)
- Nkx2-5 (NK2 homeobox 5)
- Arb2a (ARB2 cotranscriptional regulator A)
- Npat (nuclear protein in the AT region)
- Nsun2 (NOL1/NOP2/Sun domain family member 2)
- Trappc9 (trafficking protein particle complex 9)
- Nkx2-3 (NK2 homeobox 3)
- Sh3pxd2a (SH3 and PX domains 2A)
- Dlx5 (distal-less homeobox 5)
- Zmynd11 (zinc finger, MYND domain containing 11)
- B9d2 (B9 protein domain 2)
- Lmna (lamin A)
- Morc2a (microrchidia 2A)
- Ltap1 (lipid transport auxiliary protein 1)
- Hoxa2 (homeobox A2)
- Actn4 (actinin alpha 4)
- Twsg1 (twisted gastrulation BMP signaling modulator 1)
- Lamb3 (laminin, beta 3)
- Psph (phosphoserine phosphatase)
- Tulp4 (TUB like protein 4)
- Otx2 (orthodenticle homeobox 2)
- Syt1 (synaptotagmin I)
- Disp1 (dispatched RND transporter family member 1)
- Pgap1 (post-GPI attachment to proteins 1)
- Hoxb1 (homeobox B1)
- H13 (histocompatibility 13)
- Tbx1 (T-box 1)
- Ssr2 (signal sequence receptor, beta)
- Nosip (nitric oxide synthase interacting protein)
- Cbx6 (chromobox 6)
- Xpnpep1 (X-prolyl aminopeptidase (aminopeptidase P) 1, soluble)
- Chrd (chordin)

Phenotype: abnormal pharynx morphology
any structural anomaly in the passage between the mouth and the posterior nares and the larynx and esophagus
Identifier: MP:0002234
Parent terms: is a abnormal respiratory system morphology
Child terms with annotated genes: abnormal nasopharynx morphology (7); abnormal oropharynx morphology (6); abnormal pharyngeal muscle morphology (22); small pharynx (3); pharynx stenosis (1)
